corticotropin-releasing hormone receptor 1 binding
Sus scrofa, Gene Ontology annotations

Binding to a corticotropin-releasing hormone receptor 1 (CRHR1). CRHR1 is the major subtype in the pituitary corticotroph, and mediates the stimulatory actions of corticotropin-releasing hormone on corticotropin hormone secretion. CRHR1 are also located in cortical areas of the brain, cerebellum and limbic system.

Identifier: GO:0051430
Synonyms: CRHR1 binding; type 1 corticotropin releasing factor receptor binding; type 1 corticotropin-releasing factor receptor binding
Parent terms: is a corticotropin-releasing hormone receptor binding
Aspect: molecular function
Evidence codes: IBA biological aspect of ancestor

Genes annotated directly (3):
- UCN (urocortin): enables, IBA
- CRH (corticotropin releasing hormone): enables, IBA
- GNAO1 (G protein subunit alpha o1): enables, IBA
